Phenotype: apoptosis: normal (hydrogen peroxide)
Species: Saccharomyces cerevisiae S288C
Database: Saccharomyces Genome Database phenotype annotations
Parent terms: is a apoptosis: normal

Genes whose perturbation gives this phenotype (1):
- NUC1 (ribonuclease): overexpression, classical genetics PMID:17244531
